# ZNF90 (zinc finger protein 90)

Organism: Homo sapiens
Source: ChEA3 tissue library, muscle
Content: genes co-expressed with the factor in samples of this tissue

Co-expressed genes (300):
RPLP0P2, ZNF726, ZNF681, ZNF486, CSF2RA, MAGEA10, SNX22, ZNF826P, EEF1A1P22, ZNF43, MTBP, FAM161A, ZYG11A, ZNF93, ZNF567, ZNF320, CCDC150, DNASE1, DIRAS2, EEF1A1P4, WDR12, MS4A10, AC111200.2, HAMP, ZNF665,
DNAJC2, PPEF1, RGS8, ZNF736P6Y, PCDH15, ZFP82, CORO2A, ZNF430, PIPSL, SHOX, MORN3, TBC1D30, ZNF479, CEP41, ANKRD26P1, RPL36A-HNRNPH2, PRPF38A, PABIR3, RPL5P9, RPL13AP23, NF1P6, MOGAT3, KCNAB3, ESCO2, RP11-570L14.1,
RPL29P25, RBBP4P5, NXPH1, EEF1A1P6, ACTG1P4, PRR19, TRAPPC2, GINS3, ZNF20, IZUMO2, MTND5P30, NEK5, CT45A1, RP11-325P15.2, EXOSC2, ZNF114, THRAP3P1, UNC5D, TERB1, COX6B2, CT45A5, DNAAF1, RP3-347M6.2, HMGB1P13, XRCC6P4,
AP006285.1, AP006285.2, RP11-804M7.1, KLK10, DSCR4, ANKRD62, NACA4P, SYTL1, OR8G3, RPS6P20, PROSER3, RP11-586D19.1, RP11-2I17.1, RP4-765C7.2, HORMAD1, DDX25, SPIRE2, ZNF85, EEF1A1P33, LPAL2, CREG2, SVOP, RPL12P38, AFMID, RPS11P7,
CHRNB4, EDN3, STMND1, CRX, GAPDHP60, HAUS8, RHBG, TMEM170A, CYP4F8, FAAP24, ZNF626, BCLAF1P1, HNRNPA1P38, ZNF8, LHFPL3, NF1P4, SCLY, GABRA3, RPL5P3, ZNF321P, RP11-405A12.1, HNRNPA1P65, RPL39L, RAB11FIP4, EEF1A1P13,
HNRNPA1P39, RPL10P5, GINS4, TLL2, ZNF431, LRTM2, MRPS17P1, GAGE12J, RP11-134K13.2, VAX1, EEF1A1P19, TSLIG3C, CLCN2, ORC6, AC004129.9, RP11-156F23.2, VWA5B1, ARFGEF3, RP11-536C10.26, EEF1A1P14, MSH5, ATG10, EEF1A1P8, RPS2P35, GAGE1,
XAGE1B, RP11-124D9.1, RPL7AP58, PTMAP3, POTEI, NANOG, AC103563.3, ZNF675, RPS4XP8, RP11-494M8.1, GAGE2A, DDX18, TMEM67, HNRNPA1P30, HNRNPA3P14, DSCR8, HNRNPA1P2, AL022344.2, RP11-433A19.2, CFAP97D1, AP005901.1, CCR4, RP11-159H22.1, XAGE1A, CT45A2,
ZNF682, RPL17-C18orf32, NOP56P3, ZNF713, PTPN2, ZNF724, CNR2, DNAH9, PPIAP31, CTAG1B, HNRNPA1P22, CTAG1A, ZNF483, RPL13P, MED15P1, RP11-941H19.2, MESTP4, AC017081.1, AC017081.3, RP11-589F5.4, CEACAM21, H2BC26, NF1P8, ZNF737, CGAS,
ZNF595, PSMB7P1, HNRNPA1P54, RPL19P20, ZNF708, RP3-486D24.1, TMEM145, AC073900.4, RBBP4P4, VSIG1, KCNG4, MAGEA11, HNRNPA3P3, XKR5, PIGL, RP11-533F5.2, EEF1A1P25, ZNF107, MED15P9, HMGB1P39, CT45A8, ZBTB8A, RP11-386G11.11, TMEM52B, DBF4B,
CXorf49, CXorf49B, MAGEA6, XRCC6P3, AGXT, SP3P, TSSC2, CTSL3P, DISP2, MYCBPAP, STRC, NXF2, SNX18P14, HMGN2P17, CYP51A1P1, RPL5P27, BCL2L15, HNRNPA1P9, AARD, RP11-175P19.2, CIMIP2A, PRAME, ASS1P9, ZNF141, RP11-312J18.3,
RPL23AP63, RP11-956J14.2, RP11-267D19.2, RP11-452G18.1, SPC25, CEP135, GS1-21A4.2, RPSAP61, AC007325.3, AC023491.1, RP11-561N12.2, POTEG, AICDA, GPR82, SLC25A5P2, HERC2P5, KLRC2, ZNF677, ABCB9, AC002069.5, ZNF382, RPS3AP9, DNAJA1P2, EIF4A1P5, ZNF100,
AC009967.3, RP11-81H14.3, DOC2A, C9orf85, CYRIB, PAICSP3, RPL12P13, CTD-2521M24.4, HERC2P4, NKX6-3, RPL14P3, RAB39A, USP49, RPL5P22, CTAG2, RPEL1, FAM227A, HNRNPA1P64, HERC2P8, ZNF791, INGX, IZUMO1, AMD1P4, MED15P6, RPSAP69
